GO term: BAK complex
Species: Macaca mulatta
Database: Gene Ontology annotations
Description: An oligomeric protein complex consisting of BAK, a member of the Bcl-2 family of anti- and proapoptotic regulators.
Identifier: GO:0097145
Parent terms: is a Bcl-2 family protein complex
Aspect: cellular component
Evidence codes: IEA electronic annotation

Genes annotated directly (2):
- BAK1 (BCL2 antagonist/killer 1): part of, IEA
- LOC114675515: part of, IEA
